microRNA set: NONMMUG043706
Species: Mus musculus
Database: miEAA, NPInter mature

microRNAs (2):
mmu-miR-18a-5p, mmu-miR-18b-5p
